Organism: Homo sapiens
Source: miEAA, MNDR precursor

microRNAs (131):
hsa-mir-526a-2, hsa-mir-514a-1, hsa-mir-105-2, hsa-mir-320c-2, hsa-mir-129-1, hsa-mir-16-2, hsa-mir-124-1, hsa-mir-7-2, hsa-mir-329-2, hsa-mir-513a-2, hsa-mir-521-1, hsa-mir-519a-2, hsa-mir-92a-1, hsa-mir-320d-2, hsa-mir-24-1, hsa-mir-129-2, hsa-mir-550a-2, hsa-mir-664a, hsa-mir-3130-2, hsa-mir-1302-5, hsa-mir-548a-3, hsa-mir-3179-3, hsa-mir-941-4, hsa-mir-663a, hsa-mir-1285-1,
hsa-mir-196a-1, hsa-mir-548a-1, hsa-mir-16-1, hsa-mir-138-2, hsa-mir-514a-3, hsa-mir-30c-2, hsa-mir-138-1, hsa-mir-376a-1, hsa-mir-512-1, hsa-mir-1972-1, hsa-mir-526a-1, hsa-mir-516a-1, hsa-mir-320b-2, hsa-mir-203a, hsa-mir-521-2, hsa-mir-1-1, hsa-mir-135a-2, hsa-mir-515-1, hsa-mir-548d-1, hsa-let-7f-2, hsa-mir-513a-1, hsa-mir-103a-1, hsa-mir-941-3, hsa-mir-1285-2, hsa-mir-29b-1,
hsa-mir-486-1, hsa-mir-514a-2, hsa-mir-1302-4, hsa-mir-548a-2, hsa-mir-199a-2, hsa-mir-1302-3, hsa-mir-9-1, hsa-mir-133a-1, hsa-mir-199a-1, hsa-mir-518a-2, hsa-mir-1302-2, hsa-mir-135a-1, hsa-mir-26a-1, hsa-mir-194-1, hsa-mir-101-1, hsa-mir-1184-1, hsa-let-7a-1, hsa-mir-512-2, hsa-mir-7-3, hsa-mir-378d-2, hsa-mir-516b-1, hsa-mir-320c-1, hsa-mir-1302-6, hsa-mir-101-2, hsa-let-7a-3,
hsa-mir-371a, hsa-mir-3179-1, hsa-mir-450a-2, hsa-mir-320b-1, hsa-mir-376a-2, hsa-mir-509-2, hsa-mir-103b-1, hsa-mir-550a-1, hsa-mir-133a-2, hsa-mir-320d-1, hsa-mir-518a-1, hsa-mir-550b-1, hsa-mir-29b-2, hsa-mir-509-1, hsa-mir-124-3, hsa-mir-19b-2, hsa-mir-92a-2, hsa-mir-378d-1, hsa-mir-151a, hsa-mir-153-1, hsa-mir-103b-2, hsa-mir-194-2, hsa-mir-329-1, hsa-mir-124-2, hsa-mir-1233-2,
hsa-mir-7-1, hsa-mir-3179-2, hsa-mir-9-2, hsa-mir-1302-7, hsa-mir-550a-3, hsa-mir-1233-1, hsa-mir-515-2, hsa-mir-1302-8, hsa-mir-26a-2, hsa-mir-181b-2, hsa-mir-941-1, hsa-mir-128-1, hsa-mir-516a-2, hsa-mir-509-3, hsa-mir-450a-1, hsa-mir-519a-1, hsa-mir-105-1, hsa-mir-196a-2, hsa-mir-3130-1, hsa-mir-1302-1, hsa-mir-181a-1, hsa-mir-516b-2, hsa-mir-30c-1, hsa-mir-550b-2, hsa-mir-9-3,
hsa-mir-24-2, hsa-mir-451a, hsa-mir-218-2, hsa-mir-153-2, hsa-mir-19b-1, hsa-mir-1-2

microRNA set: Precursor T-Cell Lymphoblastic Leukemia-Lymphoma
